Organism: Homo sapiens
Source: Alliance of Genome Resources disease annotations
Evidence codes: IAGP association of genotype and phenotype; IEA electronic annotation

Associated genes (1):
- NALCN (sodium leak channel, non-selective): implicated, IAGP | implicated via orthology, IEA based on unc-77 (Cel)

Disease: congenital limbs-face contractures-hypotonia-developmental delay syndrome
A syndrome that is characterized by congenital contractures of the limbs and face, resulting in characteristic facial features, hypotonia, and variable degrees of developmental delay and that has material basis in heterozygous mutation in the NALCN gene on chromosome 13q33.
Identifier: DOID:0081048
Synonyms: CLIFAHDD; CLIFAHDD syndrome; congenital contractures of the limbs and face, hypotonia, and developmental delay
Parent terms: is a autosomal dominant disease; is a autosomal recessive disease; is a syndrome; is a Muscle Hypotonia; is a Congenital Limb Deformities; is a Contracture; is a Developmental Disabilities; is a Craniofacial Abnormalities
